Organism: Homo sapiens
Source: ChEA3 tissue library, osteoblast
Content: genes co-expressed with the factor in samples of this tissue

Co-expressed genes (300):
ACTRT1, CST9L, OR56A4, TCP11X2, ACTRT2, GUSBP10, RP11-388M20.7, KRT18P67, IGHE, KRTAP12-2, MSRB1P1, OTOG, AKAP8P1, PGLYRP2, MUC22, USP17L22, IL9RP2, KRTAP10-1, OR51G1, OR7E41P, OR8B2, RP11-560A7.1, RP11-822E23.5, CNN2P3, KRTAP12-1,
KRTAP19-2, RP11-185O21.1, RP11-96J19.4, RP11-983G14.5, SSX8P, CH17-53B9.4, CD3D, RP11-8P13.1, OR7E25P, VN2R3P, KIR2DL4, OTOP3, EPHA10, FFAR3, PRR20C, NIFKP8, CTB-88F18.2, RP11-22N12.2, SIGLEC20P, AC010518.3, AC011515.2, AC012497.2, AC073143.1, AC079776.6, AC092646.1,
AC093698.4, AC103563.7, AC114755.2, AC130464.1, ACTR3BP3, ADAM6, AF146191.8, AF238378.7, AFM, AGGF1P7, AL133247.3, AP000351.4, AP000563.2, AP000641.1, ARL2BPP7, ATP5MC1P1, ACNATP, BIRC8, BTF3P15, C1QL1P1, CARTPT, CATSPER4, CCT4P1, CEACAMP3, CH17-118O6.4,
CH17-223I5.1, CHEK2P3, CLEC6A, CLRN2, CMB9-14B22.1, CNOT7P2, CT45A2, CT45A8, CTB-23I7.2, CTB-31C7.3, CTC-457E21.7, CTD-2014N11.2, CTD-2343P13.1, CYP2AC1P, CYP4F10P, DUX4L8, ELL2P3, EXOGP1, FABP3P2, FAM166AP7, FCF1P6, FGF3, FGFR3P5, FOXR2, FTH1P14,
GEMIN8P2, GHC-1077H7.2, GP9, GU182343.1, GZMOP, HBBP1, HIGD1AP10, HMGB3P19, IFNL2, IGHV3-13, IGHV3-33-2, IGHV3-53, IGHV4-4, IGHVII-1-1, IGHVII-33-1, IGHVIII-25-1, IGHVIII-67-3, IGKV1D-32, IGKV1OR2-118, IGKV2-30, IGKV2D-29, IGKV3D-11, IGKV3OR2-5, IGLJ5, IGLV1-40,
IGLV2-11, IGLV3-24, IGLV7-43, JKAMPP1, KB-1247B1.1, KB-288A10.17, KRT8P30, KRT8P37, KRTAP21-3, KRTAP3-4P, KRTAP6-3, LARP7P4, LCE1A, LL0XNC01-177E8.2, LL22NC03-23C6.15, LSM6P2, LY6G6F, LYPLA1P1, LYZL4, MAGEB5, MARK2P13, MAS1L, MBD3L1, MED15P3, MED28P8,
MTCO2P29, MTCO2P5, MTND3P9, NPBWR2, OR10AK1P, OR10D4P, OR10S1, OR11K2P, OR12D1, OR13K1P, OR2B4P, OR2L8, OR3A4P, OR4C1P, OR4C9P, OR4E2, OR52J1P, OR52N5, OR5AR1, OR6C71P, OR6K2, OR6M3P, OR7E10P, OR7E140P, OR8C1P,
OR8H1, OR8I4P, PABPC1L2B, PEBP1P3, PGBD4P6, PHOX2B, PLA2G12AP2, PRAMEF32P, PRAMEF5, PRM2, PTCD2P1, PYY3, RAC1P7, RBM43P1, RP1-154J13.3, RP1-203C2.4, RP1-20I3.3, RP1-215K18.4, RP1-276J11.3, RP1-298M8.1, RP11-101E19.8, RP11-1082I11.2, RP11-1109M24.15, RP11-1118M6.2, RP11-1137G4.4,
RP11-124D2.1, RP11-12D5.2, RP11-1315F8.2, RP11-1325J9.1, RP11-133L14.2, RP11-137P24.5, RP11-142C4.5, RP11-159H10.4, RP11-168J5.2, RP11-169E6.3, RP11-183E24.1, RP11-1E11.2, RP11-218E15.1, RP11-245G13.1, RP11-281B1.2, RP11-286H14.1, RP11-298E10.1, RP11-312J18.7, RP11-313I2.13, RP11-323K10.1, RP11-344N17.9, RP11-348M3.6, RP11-351E7.2, RP11-359P18.1, RP11-359P18.7,
RP11-38O23.7, RP11-401G5.1, RP11-419C19.3, RP11-424E7.6, RP11-444K7.8, RP11-457K10.2, RP11-463J7.1, RP11-478H13.4, RP11-498M14.1, RP11-517A5.6, RP11-520P18.1, RP11-548K12.12, RP11-561G1.3, RP11-578F21.13, RP11-585F1.8, RP11-5N11.1, RP11-684B20.1, RP11-702L6.1, RP11-747H7.1, RP11-753E22.3, RP11-75N20.2, RP11-767C6.1, RP11-787P24.4, RP11-791G16.5, RP11-810K23.6,
RP11-812D23.1, RP11-863N1.4, RP11-960H2.1, RP13-177J6.4, RP13-526J3.1, RP13-93L13.1, RP5-965K10.3, RP6-166C19.14, RP6-29D12.2, RPEP2, RPL21P12, RPL31P13, RPL31P40, RPL31P56, RPL39P31, RRM2P4, SAGE3P, SERBP1P4, SETP15, SIGLEC21P, SIGLEC27P, SLC9B1P3, SNAPC5P1, SNX19P1, SOCS2P1,
SPATA31A5, SPRR3, SYCN, TAS2R16, TAS2R7, TCEA1P1, TFF1, TMEM97P2, TRAJ36, TRAJ56, TRAV34, TRAV40, TRBV23OR9-2, TRBV4-1, TSEN15P1, UBDP1, UBQLN1P1, UBTFL10, URAD, VN1R36P, WBP1LP11, XXBAC-BPG16N22.5, XXBAC-BPG637J10.3, ZDHHC20P3, ZNF123P

Transcription factor: FOXN4 (forkhead box N4)
